GO term: polarity specification of anterior/posterior axis
Species: Bos taurus
Database: Gene Ontology annotations
Description: Any process resulting in the establishment of polarity along the anterior/posterior axis.
Identifier: GO:0009949
Parent terms: is a specification of axis polarity; part of anterior/posterior axis specification
Aspect: biological process
Evidence codes: IEA electronic annotation

Genes annotated directly (1):
- SHH (sonic hedgehog signaling molecule): involved in, IEA
